Gene list: kif2a
Species: Homo sapiens
Database: Harmonizome dataset GeneRIF Biological Term Annotations
Description: kinesin heavy chain member 2A. The protein encoded by this gene is a plus end-directed motor required for normal mitotic progression. The encoded protein is required for normal spindle activity during mitosis and is necessary for normal brain development. Several transcript variants encoding different isoforms have been found for this gene. [provided by RefSeq, Sep 2011] (NCBI Entrez Gene Database, 3796)
Set type: biological term
Association: gene-biological term associations from literature-supported statements describing functions of genes
Measurement: association by literature curation

Genes (7):
AURKB KRAS KIF2C KIF2B PLK1 KIF2A AURKA
